# regulation of calcium ion transmembrane transport via high voltage-gated calcium channel

Organism: Rattus norvegicus
Source: Gene Ontology annotations
Aspect: biological process
Evidence codes: IBA biological aspect of ancestor; IDA direct assay; ISO sequence orthology; ISS sequence or structural similarity

Any process that modulates the frequency, rate or extent of generation of calcium ion transmembrane transport via high voltage-gated calcium channel.

Genes annotated directly (5):
- Nos1ap (nitric oxide synthase 1 adaptor protein): involved in, IDA (occurs in fetal cardiomyocyte) PMID:24665357
- Camk2d (calcium/calmodulin-dependent protein kinase II delta): involved in, IDA (occurs in regular ventricular cardiac myocyte) PMID:12676813
- Cacng1 (calcium voltage-gated channel auxiliary subunit gamma 1): involved in, IDA PMID:9049149; ISS; IBA
- Nppa (natriuretic peptide A): involved in, IDA (occurs in cardiocyte) PMID:8301666
- Cacng6 (calcium voltage-gated channel auxiliary subunit gamma 6): involved in, IBA

Genes annotated directly: involved in, ISO (5):
Pde4d Mir21 Pde4b Cacna2d1 Cacnb1

Shown not to apply (1):
- App (amyloid beta precursor protein): involved in, ISO

Further genes annotated to more specific terms (11):
Cacnb2, Mir1a-1, Cacna1d, Mir1, Fbxo11, G6pd, Rem1, Cacna1c, Sestd1, Bin1, Ubr3

Identifier: GO:1902514
Parent terms: is a regulation of calcium ion transmembrane transport
Regulates: regulates calcium ion transmembrane transport via high voltage-gated calcium channel
Child terms with annotated genes: negative regulation of calcium ion transmembrane transport via high voltage-gated calcium channel (5); positive regulation of calcium ion transmembrane transport via high voltage-gated calcium channel (6)
